Organism: Homo sapiens
Source: Human Phenotype Ontology gene annotations

Genes with this phenotype in their diseases (8):
- RAG2 (recombination activating 2): Omenn syndrome (OMIM:603554, 1/1)
- WAS (WASP actin nucleation promoting factor): Wiskott-Aldrich syndrome (OMIM:301000, 1/1)
- DCLRE1C (DNA cross-link repair 1C): Omenn syndrome (OMIM:603554, 1/1)
- RAG1 (recombination activating 1): Omenn syndrome (OMIM:603554, 1/1)
- ZAP70 (zeta chain of T cell receptor associated protein kinase 70): combined immunodeficiency due to ZAP70 deficiency (OMIM:269840, 1/1)
- SCO2 (synthesis of cytochrome C oxidase 2): cardioencephalomyopathy, fatal infantile, due to cytochrome c oxidase deficiency 1 (OMIM:604377, 3/3)
- C1QB (complement C1q B chain): C1q Deficiency 2 (OMIM:620321, 1/1)
- ZNFX1 (zinc finger NFX1-type containing 1): immunodeficiency 91 and hyperinflammation (OMIM:619644, 1/4)

Phenotype: Persistent fever
Fever that persists longer than expected for an acute infectious disease. No precise threshold exists, and the clinical interpretation of fever is context-dependent, but as a rule of thumb, this term refers to fever that persists longer than 2-3 weeks.
Identifier: HP:0033399
Parent terms: is a Fever
